Set: MP_INCREASED_URINE_FLOW_RATE
Species: Mus musculus
Database: MSigDB 2026.2.Mm, Mammalian Phenotype Ontology
Description: increased volume of urine produced in a specified period of time
Exact source: MP:0011431

Members (5):
Agt, Bbs10, Nlrp6, Slc14a2, Umod
